GO term: nickel cation binding
Species: Xenopus laevis
Database: Gene Ontology annotations
Description: Binding to a nickel (Ni) cation.
Identifier: GO:0016151
Synonyms: Ni binding; nickel binding
Parent terms: is a transition metal ion binding
Aspect: molecular function
Evidence codes: IEA electronic annotation

Genes annotated directly (1):
- adi1.L (acireductone dioxygenase 1 L homeolog): enables, IEA
